microRNA set: positive regulation of neuroinflammatory response (GO:0150078)
Species: Homo sapiens
Database: miEAA, GO Annotations indirect mature

microRNAs (101):
hsa-let-7a-5p, hsa-let-7b-5p, hsa-let-7c-5p, hsa-let-7d-5p, hsa-let-7e-5p, hsa-let-7f-5p, hsa-let-7g-5p, hsa-let-7i-5p, hsa-miR-1-3p, hsa-miR-106a-5p, hsa-miR-107, hsa-miR-1224-3p, hsa-miR-124-3p, hsa-miR-1249-3p, hsa-miR-1249-5p, hsa-miR-125a-3p, hsa-miR-125b-5p, hsa-miR-1288-5p, hsa-miR-1294, hsa-miR-130a-3p, hsa-miR-136-5p, hsa-miR-142-3p, hsa-miR-143-3p, hsa-miR-146a-5p, hsa-miR-146b-5p,
hsa-miR-149-3p, hsa-miR-149-5p, hsa-miR-155-5p, hsa-miR-17-5p, hsa-miR-181b-2-3p, hsa-miR-181b-3p, hsa-miR-187-3p, hsa-miR-197-3p, hsa-miR-19a-3p, hsa-miR-202-3p, hsa-miR-203a-3p, hsa-miR-204-5p, hsa-miR-21-5p, hsa-miR-223-3p, hsa-miR-24-3p, hsa-miR-26a-5p, hsa-miR-26b-5p, hsa-miR-3126-5p, hsa-miR-3179, hsa-miR-3194-5p, hsa-miR-3202, hsa-miR-335-5p, hsa-miR-342-5p, hsa-miR-346, hsa-miR-34a-5p,
hsa-miR-365a-3p, hsa-miR-3674, hsa-miR-383-5p, hsa-miR-425-3p, hsa-miR-4420, hsa-miR-4452, hsa-miR-4458, hsa-miR-4476, hsa-miR-4500, hsa-miR-451a, hsa-miR-452-5p, hsa-miR-4651, hsa-miR-4664-5p, hsa-miR-4676-5p, hsa-miR-4680-3p, hsa-miR-4703-3p, hsa-miR-4710, hsa-miR-4717-3p, hsa-miR-4728-5p, hsa-miR-4802-3p, hsa-miR-504-5p, hsa-miR-539-5p, hsa-miR-542-3p, hsa-miR-5589-3p, hsa-miR-5683,
hsa-miR-575, hsa-miR-608, hsa-miR-615-3p, hsa-miR-6717-5p, hsa-miR-6726-3p, hsa-miR-6732-3p, hsa-miR-6737-5p, hsa-miR-6746-5p, hsa-miR-6747-5p, hsa-miR-6771-5p, hsa-miR-6785-5p, hsa-miR-6797-5p, hsa-miR-6812-5p, hsa-miR-6819-5p, hsa-miR-6858-3p, hsa-miR-6875-3p, hsa-miR-6875-5p, hsa-miR-6876-5p, hsa-miR-6883-5p, hsa-miR-6890-5p, hsa-miR-8053, hsa-miR-8065, hsa-miR-877-3p, hsa-miR-887-3p, hsa-miR-9-5p,
hsa-miR-98-5p
